salicylic acid
Homo sapiens, DrugCentral

Targets (10):
- CA1 (carbonic anhydrase 1): pKi 5; enzyme
- CA12 (carbonic anhydrase 12): pKi 5.06; enzyme
- CA14 (carbonic anhydrase 14): pKi 4.3; enzyme
- CA2 (carbonic anhydrase 2): pKi 5.15; enzyme
- CA4 (carbonic anhydrase 4): pKi 4.95; enzyme
- CA6 (carbonic anhydrase 6): pKi 4.92; enzyme
- CA7 (carbonic anhydrase 7): pKi 4.09; enzyme
- CA9 (carbonic anhydrase 9): pKi 4.1; enzyme
- HMGB1 (high mobility group box 1): pKd 6; nuclear other
- NAPRT (nicotinate phosphoribosyltransferase): pKi 9.8; enzyme
